negative regulation of toll-like receptor 4 signaling pathway
Homo sapiens, miEAA, miRPathDB GO Biological process mature

microRNAs (2):
hsa-miR-6732-5p, hsa-miR-32-5p
